Organism: Homo sapiens
Source: Enrichr library GTEx Aging Signatures 2021
Set type: genes differentially expressed between older and younger samples
Resource: https://gtexportal.org/

Up-regulated or higher (250):
OTOS, ISL1, CEP295NL, DUSP2, DUX4L26, RPS12P17, BSN-DT, LOC100129776, HBA1, LRRTM1, LRRC52-AS1, HSPA6, SLC2A14, DNAJB1, TTC29, BMPR1B, DUXAP8, PAX2, IL2, EGR3, EPHA5, PTCHD4, HES5, HBA2, GZMH,
WNT7B, RPSAP36, LIPI, PYHIN1, FOS, FKBP6, VSX1, HBQ1, DGKB, LINC01133, PCDHA8, SSX3, TAS2R18P, B3GNTL1P1, RNU2-22P, NSRP1P1, ANKRD18B, SLC7A3, CBLN4, LOC340268, CLC, BMS1P22, NMBR, BMPR1AP1, GDF15,
HBG2, ERRFI1-DT, ADGRE3, LOC105375166, WNT10A, H2BC9, RORB, EPHA5-AS1, CDHR4, RPL13AP11, REXO6P, LINC02454, BRCC3P1, SLITRK5, DRC1, H4C5, EGR2, STC1, MUC16, LINC01291, PCDH10-DT, JUN, MROH2A, RAD17P1, CLEC4OP,
H2BC17, H2BC26, ZNF285CP, BHLHE40, LINC00892, RBMS3-AS1, FOSB, IFNG, SCN2B, FABP1, ZBTB20-AS1, MAT1A, GAS2L1P2, DRC7, C6orf118, LINC01834, PRND, DAPL1, DOC2A, LOC101928266, BOD1L2, SNAP25-AS1, TAS2R46, RN7SL838P, ESM1,
SERPINE1, FLNC-AS1, SLC6A15, RPL12P25, CFAP107, PTGS2, PURPL, EGFL6, TAS2R64P, LMX1A, LOC100422263, CAP2P1, HBB, PF4, PKN2-AS1, CTNNA1-AS1, TUBA4B, IL12B, DCX, LOC107986032, EGR1, CSP2, OR5BH1P, CRPPA-AS1, HSPA1A,
SPTA1, CT66, SIGLEC17P, SHOX2, CFAP95, HBM, ACAN, ANKRD30B, GATA5, SLC2A3, SLED1, TAS2R43, LINC00237, SUPT20HL1, CEACAM3, DNTT, H2BC18, POU3F4, H1-3, SLC27A6, PIK3C2G, TMEM130, LINC01257, LPA, VSTM2A,
KRTAP5-1, CCDC54, AHSP, PPIAP52, SEC14L3, NR4A1AS, LINC00885, PRKAR1AP1, LOC100419824, ALAS2, ANKRD20A1, OR7E28P, LINC00504, SNORD14E, ZNF415P1, SUMO4, LOC100130587, C8orf34-AS1, GATA1, LINC01068, SVOPL, LOC100192426, PPBP, TCIM, SOX14,
BMP3, KRT8P52, SLCO1B3, PRSS57, LINC01497, IZUMO1R, HDC, ABCB5, SMARCE1P1, PAH, GPR15, LOC100419679, LOC339260, LOC101927543, ATF3, CACNA2D3-AS1, VWA3A, RPL7AP22, RPL13AP12, MIR663AHG, CIMAP1C, MUC12, PIN1-DT, CCN1, NPAS4,
CMA1, PNLDC1, HBD, CXCL1, SMOC2, TBR1, GPR12, SLC4A1, RGS8, PNLIPRP3, PROK2, AGR3, RAB40AL, NDUFA9P1, FGB, SPAG6, LINC02232, ZFP36, LINC02872, ARMC3, SEC24AP1, CRB1, TAFA3, CLEC4F, H4C2,
NKAIN4, RPS15AP30, HSPA1B, RNF148, H2AC7, H2BC7, RAG2, HADHAP1, TAS2R63P, RPL10AP7, GLB1L3, ENPP7P9, DOCK4-AS1, NXF3, RPS16P4, LINC00517, LOC105370105, CACNA1B, MTDHP3, FAM138B, CD70, SLC26A3, ODAD2, ACTR1AP1, LINC02384

Down-regulated or lower (250):
ABCC3, ABCC5-AS1, ACKR5, ACTBP14, ADAMDEC1, ADIPOQ, AFF2, AKR1B10, AKR1C1, AKR1C2, ALX4, AOX2P, APOC1, APOC1P1, APOL4, ASB4, ASCL1, ATP4A, BHMT, BPIFA1, CBLN2, CBS, CCDC144A, CCDC73, CCL24,
CCR2, CCR9, CD163, CD180, CD22, CD300LG, CDC20, CDRT15, CEACAM4, CIDEC, CLDN19, CLP1, CNMD, CNR1, CRISPLD2, CRYBB1, CTAGE15, CXCL13, CYP26B1, CYP2A7, DHRS9, DIO1, DIO3, DPP10, DPP10-AS1,
DUTP6, EBI3, ECEL1, ENTHD1, ETV4, FAM110D, FAM170A, FAM181A, FAM225A, FAM87A, FAM87B, FBXO47, FCN3, FFAR1, FKBP5, FLT3, FZD10, GAL, GAPT, GCKR, GCM1, GIMAP6, GIMAP7, GLP2R, GOLGA2P2Y,
GPD1, GPR34, GPR82, GSDMC, HEYL, HHIPL2, HP, HPGD, HPR, HRCT1, HS6ST2, HTR3C, IGF1, IGF2BP3, IL1R2, KCNG3, KNSTRN, KRT78, KRT8P8, LBP, LCN1P1, LCN2, LCN6, LGALS12, LINC00528,
LINC00543, LINC00545, LINC00562, LINC00582, LINC01088, LINC01269, LINC01446, LINC01483, LINC01783, LINC01797, LINC01807, LINC01829, LINC01864, LINC01960, LINC01968, LINC01978, LINC02037, LINC02405, LINC02817, LINC02869, LOC100128059, LOC100128317, LOC100288683, LOC100420114, LOC100421273,
LOC100421622, LOC100422399, LOC100509620, LOC101928858, LOC101929076, LOC101929719, LOC105373780, LRRC10B, LSINCT5, LUCAT1, LY86-AS1, LYZ, MARCO, MCEMP1, MCHR1, MCM10, MEG9, MIR22HG, MIR7-3HG, MKRN3, MME, MMP3, MRAP, MSMB, MTCO1P12,
MTCO1P22, MTCO1P53, MUC7, NAPSB, NETO1, NGF-AS1, NMRAL2P, NPTX2, NPY2R, NPY2R-AS1, NQO1, NRTN, NXF5, OPN1SW, OSGIN1, PAX5, PCSK1, PCSK2, PI15, PIRT, PLA2G2A, PON1, PRSS2, RBP4, REELD1,
REG3A, RFLNB, RN7SKP160, RN7SKP273, RN7SL336P, RN7SL473P, RNASE2, RNF17, RNF32-AS1, RPL10P7, RPL18P10, RPL21P58, RPL21P89, RPL31P52, RPS6P16, RTL9, RTP3, RXFP2, SAA1, SBK2, SCD, SCG3, SCGN, SEPTIN7P11, SERPINA3,
SERPINE3, SERPINF2, SFTA2, SFTPB, SHD, SIGLEC12, SIGLEC14, SIRPD, SLC25A18, SLC7A11, SLC7A11-AS1, SP6, SRXN1, SSTR2, SULT1E1, SYN2, TBX18-AS1, TBX5-AS1, TCL1A, TECTB, TFRC, TGM4, THRSP, TIMP4, TIPE2,
TLR8, TM4SF20, TMEM252, TNFSF11, TRARG1, TRIM16, TRIM16L, TSTD3P, TUBA1C, TUBAP11, TUBB4B, TXNRD1, UBASH3B, UGT1A1, UMODL1-AS1, USH2A, USP32P1, VDAC2P4, VEGFD, ZCCHC12, ZFP57, ZNF469, ZNF723, ZNF730, ZNF804A

Gene list: GTEx Thyroid 20-29 vs 50-59
